Transcription factor: DMRT3 (doublesex and mab-3 related transcription factor 3)
Species: Homo sapiens
Database: ChEA3 tissue library, brain
Content: genes co-expressed with the factor in samples of this tissue

Co-expressed genes (300):
OR6C6, H3-3B, PHIP, FOS, FOXG1, NR2E1, MTATP6P9, BCL11A, CTD-2233C11.3, NFIA, HEY1, CREB5, LHX2, NFIB, DACH1, RP11-402L5.2, RP4-682E18.1, MPPED2, PIM1, TOB1, ARRDC3, TIMELESS, SYNE2, ADCY10, RPS27P14,
NEUROD6, MSL3B, FEZF2, CKS2, TCF4, CNOT9, RP11-271C24.3, RP11-85D18.1, SRSF10, ZDHHC13, THUMPD1, EIF4EP1, ZNF410, ZFPM2, TGM6, SFRP1, KAT6B, ALPK1, STON2, BCL11B, NEUROG2, FOXO3, KLHL28, MID1, THRAP3,
RP11-2H8.4, TFAP2C, GGNBP1, NUSAP1, DPYSL2, ZPBP2, SLC5A1, ZNF286A, NDST4, DMRTA2, RP11-16E23.4, FOXN4, SLCO5A1, MIR9-1HG, STMN1, KIF22, EMX1, CIART, AGO1, GLI3, CEP15, RPSAP16, CASP2, KIF23, CDON,
RPL35AP31, HMGB2, MASP1, PPIAP3, ZNF292, ZNF286B, TEKT2, IVNS1ABP, ADAMTS9, RPL7, TMEM236, HMGA2, RP11-511I11.2, SLCO4C1, BNIP3L, AKAP13, EPHA7, FAM24B, CLK1, RP1-76C18.1, IRF2BP2, ZDHHC8BP, XRRA1, RP11-927P21.7, WTAP,
ZNF677, PUM2, TRIM59, SAXO6, CEP152, HSPB2-C11orf52, RPS11, PDCD4, SULT1E1, EZR, RP11-129O7.2, MAP1B, TUBA1A, HSP90AA1, TTI2, CTC-359D24.3, CCNT1, RDH16, RPL7L1P8, OCLN, PIF1, SUPT16H, KCNA3, RP11-673C5.1, ASZ1,
TMEM256P2, GSTA4, CKB, CCND2, HMGB3P9, MZB1, PTBP2, NEK4P2, APELA, B3GAT2, CDC25C, MIDEAS, RP11-91P24.1, RPA2P1, COLEC11, TRIM26, ERO1A, SSBP2, SERTAD4, ARX, BTF3P12, FDFT1, CHD7, USP3, PARP2,
STIL, INO80D, TTK, CPNE1, SOX9, RP11-549L6.2, TM4SF20, CUL4AP1, FILIP1, CTD-2006C1.10, LCOR, MGAT4EP, RP11-274B21.2, SLC22A25, ACTG1P9, HMGB1, EMX2, SHISAL2A, LIX1, RP11-460G11.2, TMPRSS11B, CABP4, ZNF93, PSMB5, UGT2A1,
ASPM, DUOX2, TGIF2, PTGFRN, AMBN, TUBB, AP000866.1, ZNF22, FAR2, PLIN5, FANCD2, KCTD6, GALR1, VN2R19P, GPCPD1, RP11-1070B7.3, CTC-232P5.4, ST6GAL2, RBM39, PRDM14, POGZ, DNA2, POGLUT1, EFCAB3, RP11-574M7.1,
SLF1, RPL21P28, ARID2, HSPB2, CHP2, INSR, GTSF1, MTF2, DDX10, ZNF662, CRHR2, ADD2, MDM4, HDAC9, RBM4, TDRKH, PINLYP, NIPBL, LBR, CLEC4C, AC131263.1, KANSL2, DNAJB7, SETBP1, ZNF433,
RP1-138B7.4, PPP6R3, SPC24, PRH1-PRR4, C1orf56, ILF2, SLIRP-OT1, NT5DC4, RP11-490K7.4, GAPDHP62, CTCFL, KPNA6, RP11-393I2.2, RP11-572P18.1, HEATR4, TXLNA, ZCCHC7, B3GALNT2, RP4-635E18.9, NBPF15, RPS3AP44, RBPJ, TRAV12-2, POLQ, TMX2-CTNND1,
CEP95, RP11-386I23.1, H1-1, G2E3, ILDR1, EPPIN, FZD8, CD300LD, NDC80, EGR1, EFR3B, QNG1, MTPAP, EFCAB5, SYT6, ITGA2, CLCN3P1, PABPC1P11, RP11-343H5.4, NUP107, ILK, TICRR, LRRC3B, AKR1B15, EYS,
HSP90AB1, AGO3, ZNF660, MAPK1IP1L, ZNF792, AL365202.1, HNRNPA0, TPBGL, PARPBP, CATSPERB, ZNF135, CKAP5, SRSF3, USP4, RNFT2, NSMCE2, CPAP, PPP1R17, OPRM1, FBXL7, TENM4, ACSM2A, FANCM, FUNDC2, RBM5
